# glucuronoside catabolic process (GO:0019391)

Organism: Mus musculus
Source: miEAA, GO Annotations indirect mature

microRNAs (2):
mmu-miR-19b-3p mmu-miR-9-5p
